MP:0002110 abnormal digit morphology
Mus musculus, Enrichr library MGI Mammalian Phenotype 2017

Set type: genes associated with a phenotype

Genes (69):
- Bmp7 (bone morphogenetic protein 7)
- Scube3 (signal peptide, CUB domain, EGF-like 3)
- Rspo2 (R-spondin 2)
- Anxa3 (annexin A3)
- Slc29a1 (solute carrier family 29 (nucleoside transporters), member 1)
- Dnase1l2 (deoxyribonuclease 1-like 2)
- Rpl24 (ribosomal protein L24)
- Tbx3 (T-box 3)
- Hoxd12 (homeobox D12)
- Apaf1 (apoptotic peptidase activating factor 1)
- Arsb (arylsulfatase B)
- Lama5 (laminin, alpha 5)
- Ncoa6 (nuclear receptor coactivator 6)
- Pipox (pipecolic acid oxidase)
- Rnf10 (ring finger protein 10)
- Frem1 (Fras1 related extracellular matrix protein 1)
- Nubp1 (nucleotide binding protein 1)
- Ror2 (receptor tyrosine kinase-like orphan receptor 2)
- Ntrk1 (neurotrophic tyrosine kinase, receptor, type 1)
- Dlx5 (distal-less homeobox 5)
- En1 (engrailed 1)
- Smoc1 (SPARC related modular calcium binding 1)
- Lrp4 (low density lipoprotein receptor-related protein 4)
- Grem1 (gremlin 1, DAN family BMP antagonist)
- Npr3 (natriuretic peptide receptor 3)
- Mapkbp1 (mitogen-activated protein kinase binding protein 1)
- Chuk (conserved helix-loop-helix ubiquitous kinase)
- Rpl38 (ribosomal protein L38)
- Ihh (Indian hedgehog)
- Gas1 (growth arrest specific 1)
- Ank (progressive ankylosis)
- Frem2 (Fras1 related extracellular matrix protein 2)
- Dlx6 (distal-less homeobox 6)
- Ids (iduronate 2-sulfatase)
- Hoxa13 (homeobox A13)
- Lrp6 (low density lipoprotein receptor-related protein 6)
- Ngfr (nerve growth factor receptor (TNFR superfamily, member 16))
- Wnt7a (WNT family member 7A)
- Rxra (retinoid X receptor alpha)
- Evx2 (even-skipped homeobox 2)
- Pias2 (protein inhibitor of activated STAT 2)
- Fmn1 (formin 1)
- Prickle1 (prickle planar cell polarity protein 1)
- Zbtb16 (zinc finger and BTB domain containing 16)
- Fgfr1 (fibroblast growth factor receptor 1)
- Hoxd13 (homeobox D13)
- Porcn (porcupine O-acyltransferase)
- Tbx5 (T-box 5)
- Shh (sonic hedgehog signaling molecule)
- Col1a1 (collagen, type I, alpha 1)
- Nsdhl (NAD(P) dependent steroid dehydrogenase-like)
- Rsf1 (remodeling and spacing factor 1)
- Irf6 (interferon regulatory factor 6)
- Col7a1 (collagen, type VII, alpha 1)
- Tulp3 (TUB like protein 3)
- Fras1 (Fraser extracellular matrix complex subunit 1)
- Cdo1 (cysteine dioxygenase 1, cytosolic)
- Idua (iduronidase, alpha-L)
- Cyp51 (cytochrome P450, family 51)
- Myo10 (myosin X)
- Bmpr1b (bone morphogenetic protein receptor, type 1B)
- Gja1 (gap junction protein, alpha 1)
- Ift140 (intraflagellar transport 140)
- Lgi4 (leucine-rich repeat LGI family, member 4)
- Cast (calpastatin)
- Sall4 (spalt like transcription factor 4)
- Fstl1 (follistatin-like 1)
- Reck (reversion-inducing-cysteine-rich protein with kazal motifs)
- Gli3 (GLI-Kruppel family member GLI3)
